SUCLA2
Homo sapiens, Harmonizome dataset Pathway Commons Protein-Protein Interactions

succinate-CoA ligase, ADP-forming, beta subunit. Succinyl-CoA synthetase (SCS) is a mitochondrial matrix enzyme that acts as a heterodimer, being composed of an invariant alpha subunit and a substrate-specific beta subunit. The protein encoded by this gene is an ATP-specific SCS beta subunit that dimerizes with the SCS alpha subunit to form SCS-A, an essential component of the tricarboxylic acid cycle. SCS-A hydrolyzes ATP to convert succinate to succinyl-CoA. Defects in this gene are a cause of myopathic mitochondrial DNA depletion syndrome. A pseudogene of this gene has been found on chromosome 6. [provided by RefSeq, Jul 2008] (NCBI Entrez Gene Database, 8803)

Link: http://www.ncbi.nlm.nih.gov/gene/8803
Set type: interacting protein
Association: protein-protein associations from low-throughput or high-throughput protein-protein interaction data
Measurement: association by data aggregation

Genes (539):
AARS2, AASS, ABCB7, ACAD9, ACADVL, ACOT9, ACSL1, ACSL3, ACSL4, ACTB, AFG3L2, AGFG1, AGK, AGO2, AGO3, AGO4, AGPS, AIFM1, AKAP8L, ALAS2, ALDH18A1, ALDH1B1, ALDH1L2, ALDH2, ALDH3A2,
ANAPC2, AP2M1, APMAP, ARF4, ARFGEF1, ARFGEF2, ARL8B, ARRB2, ATAD3A, ATAD3B, ATP1A1, ATP1B3, ATP2A2, ATP2B4, ATP5F1A, ATP5F1B, ATP5F1C, ATP5ME, ATP5MG, ATP5PB, ATP5PD, ATP5PO, ATR, AUP1, B3GNT1,
BCAP31, C1QBP, CAD, CAND2, CANX, CAPRIN1, CCNC, CCT5, CDIPT, CDK19, CERS1, CHCHD1, CIAO1, CIAO2B, CIP2A, CKMT1A, CLCC1, CLPB, CLPTM1, CLPX, COMT, COPA, COPB1, COPB2, COQ8A,
COX4I1, CPT2, CSTF1, CTSB, CYB5R3, CYP51A1, DAP3, DBT, DDB1, DDOST, DDX20, DDX28, DHCR7, DHRS7, DHRS7B, DHX30, DLD, DNAJA1, DNAJA2, DNAJA3, DNAJB11, DNAJB12, DPM1, DSP, DYNC1H1,
DYNC1I2, DYNC1LI1, DYNC1LI2, E2F1, ECH1, ECI1, EEF1A1, EEF1G, EIF3A, EIF3C, EIF3D, EIF3E, EIF3F, EIF3H, EIF3K, EIF3L, EIF4B, EMD, EPHX1, ERAL1, ERLIN2, ESYT1, ESYT2, ETFA, FAF2,
FANCD2, FAR1, FARS2, FASTKD1, FASTKD2, FDFT1, FECH, FLAD1, GADD45GIP1, GALK1, GCN1, GDPD1, GLDC, GLUD1, GNPAT, GOLGA2, GPAT4, GRB2, GRHPR, GRPEL1, GRSF1, GTPBP10, H2AC4, HACD3, HADHA,
HARS2, HAX1, HDDC2, HDHD5, HEATR1, HECTD1, HK1, HLA-C, HM13, HNF4A, HNRNPC, HNRNPDL, HPDL, HSD17B10, HSD17B12, HSP90AA1, HSP90AB1, HSPA1B, HSPA5, HSPA8, HSPA9, HSPD1, HUWE1, IDH3A, IGF2BP1,
IGF2BP2, IMMT, IPO4, IPO7, IPO8, ISCA1, JAK1, KARS1, KLHDC2, KPNA2, LETM1, LMAN2, LMBR1, LONP1, LPCAT1, LRPPRC, LRRC59, MALSU1, MCAT, MCCC2, MCM4, MCM6, MCM7, MCU, MDN1,
ME2, MED12, MED13, MED13L, MED14, MED15, MED16, MED17, MED20, MED23, MED24, MED25, MED26, MED27, MED29, MED4, MED8, MED9, METTL17, MMAB, MMUT, MOGS, MON2, MOV10, MRM1,
MRM3, MRPL1, MRPL10, MRPL11, MRPL12, MRPL13, MRPL14, MRPL15, MRPL16, MRPL17, MRPL18, MRPL19, MRPL2, MRPL20, MRPL21, MRPL22, MRPL24, MRPL27, MRPL28, MRPL3, MRPL32, MRPL37, MRPL39, MRPL4, MRPL40,
MRPL41, MRPL43, MRPL44, MRPL46, MRPL47, MRPL48, MRPL49, MRPL50, MRPL51, MRPL54, MRPL55, MRPL58, MRPL9, MRPS10, MRPS11, MRPS14, MRPS15, MRPS16, MRPS17, MRPS18A, MRPS18B, MRPS2, MRPS21, MRPS22, MRPS23,
MRPS24, MRPS25, MRPS26, MRPS27, MRPS28, MRPS30, MRPS31, MRPS34, MRPS35, MRPS5, MRPS6, MRPS7, MRPS9, MRRF, MTDH, MTG1, MTIF2, MTPAP, MTRES1, MTX1, MYCBP, NADK2, NCLN, NDUFA13, NDUFA9,
NDUFAF3, NDUFS1, NDUFS2, NDUFS3, NDUFS8, NDUFV1, NGRN, NIPSNAP1, NIT2, NLRX1, NME4, NOA1, NOMO1, NOP58, NRF1, NSDHL, NSUN4, NUDC, NUP205, NUP210, NUP93, OAT, OSBPL3, OSBPL8, OXA1L,
OXCT1, PABPC1, PABPC4, PARS2, PCCB, PDIA4, PDIA6, PDK3, PELO, PGAM5, PGRMC1, PGRMC2, PHB1, PHB2, PHGDH, PIKFYVE, PLAA, PLOD1, PLOD2, PMPCA, PMPCB, PNPT1, POLDIP2, POLR2A, POLR2B,
POLRMT, PPP6C, PPT1, PRDX1, PRDX4, PRDX5, PRKAR2A, PRKDC, PRMT5, PRORP, PSIP1, PSMC1, PSMC2, PSMC6, PSMD1, PSMD10, PSMD11, PSMD12, PSMD14, PSMD3, PSMD6, PSMD7, PSMD8, PTCD1, PTCD3,
PTGES2, PTGES3, PTOV1, PTPN1, PTS, PUS1, PUSL1, PYCR2, QPCTL, RAB11A, RAB14, RAB2A, RAB4A, RAB5B, RAB5C, RAB6A, RAB7A, RAB8A, RAD23B, RAI14, RANBP6, RARS2, RBFA, RBM10, RBM4,
RCC1L, RDH11, RDH13, REX1BD, RFC3, RPL11, RPL12, RPL14, RPL23, RPL24, RPL27, RPL27A, RPL3, RPL35, RPL38, RPL8, RPN1, RPS10P5, RPS12, RPS18, RPS25, RPS26, RPS3A, RPS5, RPS9,
RPUSD3, RPUSD4, RRM1, RRM2, RTN4, RUVBL1, S100A16, SACM1L, SARS2, SCAMP3, SCCPDH, SCFD1, SCO2, SDHA, SEC22B, SEC61A1, SFXN1, SHMT2, SKIC8, SLC25A1, SLC25A10, SLC25A11, SLC25A12, SLC25A13, SLC25A18,
SLC25A22, SLC25A3, SLC25A4, SLC25A5, SLC25A6, SLC30A7, SLC3A2, SLC7A5, SLIRP, SMC1A, SMC3, SNRPD2, SPAG5, SPTLC1, SPTLC2, SRP68, SRP72, SRPRB, SSBP1, STOML2, STT3A, STT3B, SUCLG1, SUMO2, SUPV3L1,
TAF1, TARS2, TBC1D15, TBCD, TEFM, TFAM, TFB1M, TFRC, THNSL1, TIMM21, TIMM50, TM9SF4, TMED9, TMEM161A, TMLHE, TMX1, TNPO1, TNRC6A, TNRC6B, TOMM70, TOP1, TOR1AIP1, TRAFD1, TRAP1, TRIM21,
TRIM28, TRIP13, TRMT10C, TRUB2, TTI1, TUBA1A, TUBA1B, TUBA1C, TUBB, TUBB4B, TUFM, TWNK, TYSND1, UBA1, UBC, UBE3C, UBR4, UNC45A, UQCRC1, UQCRC2, UQCRFS1, VAC14, VARS2, VAT1, VCP,
VDAC1, VDAC3, WDR77, WRNIP1, XPO1, XPO5, YARS2, YBX1, YME1L1, YWHAB, YWHAE, YWHAG, YWHAQ, YWHAZ
